defense response to fungus (GO:0050832)
Mus musculus, miEAA, GO Annotations indirect mature

microRNAs (22):
- mmu-miR-122-5p
- mmu-miR-130b-3p
- mmu-miR-181b-5p
- mmu-miR-1942
- mmu-miR-1946a
- mmu-miR-1946b
- mmu-miR-23a-3p
- mmu-miR-23b-3p
- mmu-miR-26a-5p
- mmu-miR-29b-2-5p
- mmu-miR-3082-5p
- mmu-miR-30e-5p
- mmu-miR-329-3p
- mmu-miR-338-5p
- mmu-miR-362-3p
- mmu-miR-448-3p
- mmu-miR-466f-3p
- mmu-miR-466h-3p
- mmu-miR-466i-3p
- mmu-miR-669f-3p
- mmu-miR-871-5p
- mmu-miR-9-5p
